elongin complex
Drosophila melanogaster, Gene Ontology annotations

A transcription elongation factor complex that suppresses RNA polymerase II pausing, and may act by promoting proper alignment of the 3'-end of nascent transcripts with the polymerase catalytic site. Consists of a transcriptionally active Elongin A subunit (about 100 kDa) and two smaller Elongin B (about 18 kDa) and Elongin C (about 15 kDa) subunits.

Identifier: GO:0070449
Synonyms: elongin (SIII) complex; transcription elongation factor SIII complex; transcription factor B (SIII) complex
Parent terms: is a transcription elongation factor complex
Aspect: cellular component
Evidence codes: IBA biological aspect of ancestor; IDA direct assay; IEA electronic annotation; IPI physical interaction; ISS sequence or structural similarity

Genes annotated directly (4):
- EloC (Elongin C): part of, IDA PMID:24204884; IPI PMID:24204884; IBA
- EloB (Elongin B): part of, IDA PMID:24204884; IPI PMID:24204884; IEA; IBA
- EloA (Elongin A): part of, IDA PMID:24204884; IPI PMID:24204884; IEA; ISS PMID:15509793
- gus (gustavus): part of, IDA PMID:16498413
